Gene set: PMC6995218-12864 2020 6525 MOESM3 ESM.xlsx-D2FED48h Vs D2FAST48h 968 AR-DE-Symbol AR
Species: Homo sapiens
Database: Enrichr library Rummagene transcription factors
Study: PMC6995218
Set type: gene sets mined from supplementary tables of open-access papers
Resource: https://rummagene.com/

Genes (978):
SLC25A25, TRNT1, TTR, PCMTD1, ACSBG2, AP3S2, PTRH2, CCN1, TBX22, VAV2, GFI1B, SLC3A1, RAB5A, CMPK1, IL1R1, CHCHD4, MFSD2A, HEXA, FUT8, NAV2, PEX3, LGMN, PTGES3, RALA, CRK,
CEPT1, SPINK5, FBXO48, LYN, NUSAP1, KIAA0319L, GDI2, POGLUT2, CBR1, EDF1, LGALS2, FAM222A, NSA2, MYBL2, ECI2, CHTF18, ALB, PLIN2, UHRF1, RSU1, NOL10, VPS33B, DHCR7, TEN1, RP2,
MPC1, RARRES2, SH3KBP1, COPS4, ANGEL2, RNF4, TC2N, TPCN2, ATP1B3, WDR77, HBZ, MRPS35, HADHB, SERPINA1, TDG, DDT, TFDP3, MSMO1, ARF1, DHRS7, PLG, INSIG1, GPI, ZWILCH, LDHB,
CDYL2, PSMB4, NDUFC2-KCTD14, GLDC, TSPAN8, SYT4, AKR7L, CENPK, LPIN2, ATP6V1G1, PSMC3, NRSN1, IARS1, TRHDE, DNAJC3, HSP90AB1, KRT7, CDCA3, ANKH, TFB1M, NDC1, FAM53A, MAGOH, S100A11, FAXC,
FBP1, NUTF2, AIMP2, ISCA2, CYP4A22, MAP2K2, ACOT12, DNAJC8, SIRT3, ZNG1A, APOA5, RNASEH2B, SGK1, BNIP3, PTER, NDE1, HMOX2, AKR7A2, TACR3, COMMD1, PROZ, ALDH9A1, LDHA, SSR3, CRTAP,
NDUFC2, PPP1CB, PNRC2, TIMP3, IGFBP2, CNOT2, SLC2A3, RBM18, NR3C1, IP6K2, CDC20, ITFG1, NUBPL, PELI1, EIF4E, COMMD10, TMC7, GNAI3, DHX29, CDKN3, BLZF1, PSMB3, ETFA, DPM1, NME7,
SKA3, CTSL, TOR1B, MASP2, RDH12, MGST3, CTNNB1, GJB1, METAP2, CMTR1, DCK, PSMA6, HEMK1, DDR2, SCCPDH, SLC16A5, GUK1, NAT2, EGLN3, HSPA4L, BDH1, POC1B, CENPE, IPO9, F9,
MIF, BATF3, EYA3, ACAT2, UROC1, RHOB, CARHSP1, ASF1A, SPC25, NEK2, IMPA1, RBBP4, RHPN2, WDR12, CACYBP, YWHAE, BLMH, SNRPD1, SMC4, KYNU, SEMA5A, NCBP2, TPST2, RACGAP1, CUEDC2,
NUDT21, GEMIN6, UBXN4, ANAPC2, CYP3A5, DPYD, HAO2, ADAT2, SEC13, RUMY3, MRS2, SRP68, AK2, REXO2, FCF1, BSG, ANXA13, GPRC5A, SERTAD2, RABGAP1L, TINAG, AURKA, CYP51A1, USP14, COX5A,
CCDC82, UFM1, SLC25A33, EGFR, NUP50, PKP4, RIOK3, THYN1, EIF1AX, TIMCC, DCDC2, DIO2, PSMA7, CDK1, DECR1, IFT80, DNAJC16, UBE2J1, LDHD, HSD17B7, MMGT1, PSME3, RPL7L1, ADCY5, ENOPH1,
RAB23, B4GALT4, CYB5A, BCAP29, CXXC5, PRPS2, MRPL22, MARCHF3, ODR4, SKP2, PTPN12, RHOC, EFCAB14, HMGB1, AMD1, PCBD2, ERG28, WDCP, CHMP1A, MYO1B, TTK, PRR11, XPR1, CSTF1, HAAO,
ARPC5, NUP42, CNTN3, TSPAN9, TRPV2, CTSA, PLK1, TMEM14C, VTN, POP4, GSTA3, AKR1D1, RIMOC1, NDUFS3, PKIG, LGALSL, TCEANC2, FTCD, ZNF639, VBP1, PGGT1B, AGT, HPD, FAM20C, SELENOS,
EIF4EBP1, FST, SLC38A1, GATM, PPP2R2C, IGDCC3, CDCA7L, BARD1, GOLT1B, EPHB2, YARS1, ARPC2, GTF2F2, NUBP2, ZNG1E, PARN, FBXO6, ZC3H14, TERF1, TNNC1, CISH, EIF4A3, FMN2, PUM3, MAN1A1,
ROMO1, UBAC1, IDO2, SLC2A12, SLC22A23, AZIN1, NUP43, PRDX6, DNAJC1, LPCAT3, RUMY4, GMNN, UVRAG, PREP, JMJD1C, TMEM14DP, PDSS1, CADM1, ANTKMT, UGP2, IL1RAP, RPAIN, AUH, IGFBP7, UBE2D3,
KRT19, INTS13, AP3D1, PAFAH1B1, DCAF13, CKB, B9D1, POPDC3, INIP, EIF5B, EIF3D, TMEM53, NR3C2, MBP, KCNC4, MAP2K3, UCHL1, ACADS, ADSL, NDRG1, NT5DC2, SRP14, PPFIBP1, BPHL, NKAIN4,
CCDC28A, ACADL, H2BC13, EPCAM, SOD2, CCT6A, IMMP2L, RNF8, KLHL2, ERH, RAB3GAP1, TLNRD1, PAFAH1B2, GPAT3, ASCC1, HYI, CLDN1, HDDC2, TLCD1, LPGAT1, GPT2, PXMP4, MATCAP1, TOB1, NSDHL,
CCT2, UBXN2A, EIF1AY, SRI, ACO2, HMGCR, CENPM, CYB5B, TLR5, GGACT, HTR4, ZNF207, GRIP2, SESN1, RAD1, TYMS, CAPZA1, COA7, IDH3A, ACSM3, BTBD1, NF2, MTFR2, CDR2, PLXNA4,
CFAP410, SIRT5, TTLL10, PSMD6, HSBP1, CLYBL, JUN, HERPUD1, STEAP3, POLB, PHYHD1, ATL2, GK5, TPI1, ABCD2, KDELR2, DLAT, REEP5, NUS1, POMK, KPNA4, TNFSF10, ELOVL5, NIBAN2, PLEKHM2,
TACC3, AIF1L, DUSP14, SELENOI, MDH1, NDUFS4, EGF, UBE2N, ACAT1, LOXL4, ACOT11, ETF1, PPM1A, ZDHHC13, DPP4, GTF2E2, ZNF410, WWOX, EPB41L4B, ANGPTL2, RHPN2P1, GLIPR2, MCEE, DHODH, ELL,
SIGIRR, GJA1, COPB2, TM2D2, INCENP, ACAA1, RPA2, ACOX2, ATP6V1B2, SRM, TSHZ3, RAN, CNNM1, SKIC8, RBX1, LGALS1, LYSET, SRGAP3, CENPF, CCDC66, ALDOB, TOP3A, YWHAH, BCL2L1, PGK1,
GIGYF2, NMT2, GCNT2, ACOX1, RILP, KMO, CDV3, NFS1, GARNL3, DNM1, CREB3L3, GRAMD1B, RUMY2, COPE, CDC16, ENTPD2, ZMYM2, CENPQ, MRPL19, SLC35H1, VEZT, PSMB2, LANCL2, HPGDS, MED9,
RETSAT, DAD1, FKBP5, ACTR3, PRSS57, GSTO1, HEXD, CCT5, COX4I1, GNB1, RPF1, NCBP2L, AADAT, RAB20, CRHR2, SNRPN, ACSS3, METTL23, ACAD11, IRF8, CKS2, TBCA, WDR1, HAT1, ECHS1,
COQ10B, ACTR6, PRELID3A, GLT8D1, CRY1, FDX1, MGLL, ANXA7, ALG14, TSEN15, SNU13, ZFHX3, EHBP1, WRAP73, SEPTIN7, SRSF5, MBL2, F2, SNRPA1, ATP5F1C, ANGPTL4, CCT4, SLC25A4, CIDEA, NR0B1,
KAT2B, ODC1, ACLY, NCALD, COPS5, PEX11G, CCNG2, CASP3, TAT, EZH2, MIMS2, ACSF2, RAD51, ACADSB, ABCG5, MLEC, UBE2K, HSCB, MAPK6, CNN3, NDUFB10, FTH1, BRI3BP, CDC45, DCUN1D5,
CENPV, MGST1, NDUFA10, TNIP1, DTD2, PPA1, GPRC5C, DNTTIP2, EREG, RNF207, FAM174A, TUSC3, MTHFD1, JPT1, IL22RA1, EIF3L, REEP6, FABP7, ACTG1, AACS, ARHGAP22, LRSAM1, MRPL27, CCT8, MRPS31,
FZD4, PRKAA1, KPNA2, HMGCS1, GPSM2, TNFAIP1, SCD, BZW2, DMAC2L, FBH1, ILF2, SYPL1, KCNA5, RWDD1, RETREG3, FITM2, ESD, MRPL38, PCNA, TMEM14EP, EDC3, CRYBB3, CAST, STK36, SLC8B1,
ELOVL7, PACS2, DHCR24, ANGPTL3, SETD3, GSTZ1, AP3S1, DDTL, ACBD5, RAB6C, SIL1, RPL22L1, GCDH, HNRNPLL, MTRFR, STEAP2, MTAP, IDH1, STMN1, BPNT1, VSNL1, ABCB4, HAL, VMP1, IFT54,
PECR, BAK1, ZNG1C, MYO1C, SRR, OR8D4, GNG13, CCDC51, MAPKAPK2, LAMP1, GABPB1, OTOP2, BLM, ILRUN, TCEANC, EEF2, NIPSNAP1, TM4SF4, VWF, FAAH, PACSIN3, HACD1, GC, FAM20A, AIDA,
ENTPD4, CCNA2, AGTRAP, CD82, ZCCHC7, DYNC1LI1, PBLD, MAP2, CRLS1, RRM2, PSMC6, ELOVL6, DNAJC15, LPL, GCH1, GMPPB, GDE1, BUB3, POMP, PXDC1, PSMD14, PSMA3, GSTK1, GSTA1, GPN3,
NT5C2, TOP2A, C8B, PROK2, TUBA1A, AZI2, BRINP1, HIBCH, LARS2, PHF6, SMARCB1, RUMY1, LSM8, CCND2, ACO1, HNRNPA2B1, DYNLT1, SCRN1, VPS36, TLK1, ADHFE1, ZSWIM7, NDUFB3, NEU4, SLC2A14,
SSPN, FAH, ZFYVE27, COQ9, EIF2A, TFDP1, UPP2, NUP37, PSMA5, MAD2L1, RWDD2B, ACSL1, PCYT2, COMT, HSP90AB3P, KARS1, KRT222, SLC13A3, RAB6A, ELOVL2, WDR5, CYP4A11, MOCOS, MMAA, SNX5,
TBC1D15, RYR3, GNG10, MRPS18A, RNF123, SNURF, TMPRSS12, NHS, SKAP2, NRG4, PSMC1, HYLS1, CDC37L1, SGTA, GPAT4, SLBP, SLC25A29, HMGB2, APMAP, CLIC4, YPEL5, RAC1, EHHADH, HMGN3, SLC41A3,
PGM1, NAT1, WNK2, ZNG1B, GSTA2, CTSV, CYP3A43, P4HTM, KIF18A, RHOA, ELAVL1, TMEM120A, NMRK1, SEPTIN8, DECR2, TUBB3, MIS12, THOC7, COG5, NUB1, TSPAN13, HIBADH, HIKESHI, RASSF2, JMY,
RAB11A, ACBD7, ALAS1, SMYD2, RABEPK, OSBPL10, GATD1, F11, GNG4, PTDSS1, MOB1B, ALDH18A1, LRRC59, PPP2CA, MST1, SCARB1, LMBRD2, FGGY, SOAT1, ACTR2, CYP2D6, CDKN2C, HKDC1, TAF1A, CYP2D7,
TBPL1, MRPS5, VDAC3, TPM1, RAB1A, ILKAP, PCYT1A, PNRC1, PRORP, OSBPL6, ABRACL, YWHAB, SMC2, SDC2, PSMA1, TPX2, ME1, HAUS1, SERPINC1, GATAD1, OAZ1, EIF3M, TAPT1, SLC1A6, ACAA2,
PIGB, PCCB, ZNG1F, HIPK2, MRPL51, GCNT7, HINT1, ANAPC16, NEU2, RAB6D, OXSR1, SRSF3, PDCD2L, DEPDC1, SLC7A3, CTH, S100Z, TMEM14B, HRAS, AKR1A1, SLC9A5, PTP4A2, YIPF5, ITM2B, TK1,
RAB18, IDH3B, PDCD4, UGT2A3, VKORC1L1, PSMD7, MFSD12, IQCJ-SCHIP1, AMBP, CCNB2, FADS2, REPS2, AKR7A3, SAR1B, CCDC59, ALDH7A1, SPSB3, PDHA1, COPS3, BZW1, MST1L, RANBP1, IGFBP1, ATIC, PPP3R1,
OMA1, MAD2L1BP, PROC, UHMK1, FANCC, DNAJC12, SLC16A2, P4HB, LSS, CLPX, TADA2A, KLHL7, ZNF383, PBK, PUS3, NDUFA11, AIP, PAPSS2, MMS19, MOGAT1, YIPF1, PALMD, VSIG10, SNRPB2, SF3A1,
ATP5PB, PAH, PCYOX1, HSD11B2, CINP, UBE2NL, ZBTB25, PSMD12, MYL4, UBE2T, NUBP1, MTTP, NEFH, BBS2, CD151, SLC71A1, FAM184A, CENPH, EIF2S2, GSTA5, FMO4, TENT5A, UQCC1, VDAC2, PGPEP1L,
UBE2I, LRRC31, ADH5
